# ABprppapap

Organism: Caenorhabditis elegans
Source: Alliance of Genome Resources curated wild-type expression

embryonic cell

Genes expressed here (3):
- egl-18 (Putative transcription factor egl-18): (Nematoda Life Stage, in situ reporter) PMID:11532911
- ten-1 (EGF-like domain-containing protein;Teneurin-1;Tox-GHH domain-containing protein): (Nematoda Life Stage, in situ reporter) PMID:15936327
- elt-6 (Transcription factor elt-6): (Nematoda Life Stage, in situ reporter) PMID:11532911

Identifier: WBbt:0006364
Parent terms: is a embryonic cell
